IGFBP7 (Homo sapiens): relations recorded in MSigDB transcription factor motif sets

IGFBP7 has its expression controlled by FOXJ2; GTF3A; SP1; TFAP2A; TFAP2C.